GO term: replisome
Species: Gallus gallus
Database: Gene Ontology annotations
Description: A multi-component enzymatic machine at the replication fork which mediates DNA replication. Includes DNA primase, one or more DNA polymerases, DNA helicases, and other proteins.
Identifier: GO:0030894
Parent terms: is a protein-DNA complex; part of replication fork
Child terms with annotated genes: nuclear replisome (16)
Aspect: cellular component
Evidence codes: IEA electronic annotation

Genes annotated directly (1):
- DONSON (downstream neighbor of SON): part of, IEA

Further genes annotated to more specific terms (16):
BCAS2, HELB, PLRG1, POLA1, POLA2, POLD1, POLD3, POLD4, PRIM1, PRIM2, PRPF19, RPA1, RPA2, SMARCAL1, TWNK, XPA
